Organism: Homo sapiens
Source: TargetScanHuman 8.0
Method: default predictions from seed matches in 3' UTRs; a lower score predicts stronger repression

Cumulative weighted context++ score -0.4 or lower (23):
- BAK1 (BCL2 antagonist/killer 1)
- EPOP (elongin BC and polycomb repressive complex 2 associated protein)
- AL033381.1
- LOXHD1 (lipoxygenase homology PLAT domains 1)
- ZC3H12B (zinc finger CCCH-type containing 12B)
- GRIK3 (glutamate ionotropic receptor kainate type subunit 3)
- ZNF513 (zinc finger protein 513)
- HOXC4 (homeobox C4)
- MYDGF (myeloid derived growth factor)
- CNOT10 (CCR4-NOT transcription complex subunit 10)
- AC110619.2
- DNAJC14 (DnaJ heat shock protein family (Hsp40) member C14)
- DESI1 (desumoylating isopeptidase 1)
- ARHGEF37 (Rho guanine nucleotide exchange factor 37)
- ZCCHC24 (zinc finger CCHC-type containing 24)
- CPLX2 (complexin 2)
- PSME1 (proteasome activator subunit 1)
- B4GALT2 (beta-1,4-galactosyltransferase 2)
- DUSP5 (dual specificity phosphatase 5)
- PSME3 (proteasome activator subunit 3)
- ZNF394 (zinc finger protein 394)
- TSPAN18 (tetraspanin 18)
- MED20 (mediator complex subunit 20)

Score from -0.4 to -0.2 (66):
AC002472.13, ANKRD6, ARID3A, ARRB1, ATOH8, BCL2L14, BCL2L2-PABPN1, CASK, CCDC9B, CREBRF, DYNLL2, ECE2, ELN, ETV3, F10, FBXL19, FNDC4, FSTL1, GAREM2, GBA1, GPR26, GTPBP1, HIRIP3, HRK, HYCC1,
IGLON5, KDELR1, KSR1, LDLRAD2, LRRC4B, LSP1, MAP2K7, MSI1, NACC1, NRP2, PABPN1, PASD1, PHC2, PLCG1, RCC2, RIC8B, RIMS4, RNF122, RNF144B, RP11-770J1.4, RPP14, RSAD1, RTN2, SEC61A1, SEMA7A,
SMARCD1, SNX21, SOCS1, SPACA9, TLN2, TNF, TOMM40, TRERF1, TSC22D4, TXLNA, USP2, USP46, VCP, WDR55, XYLT2, ZNF652

Score weaker than -0.2, or not scored (156):
FBXW2, DLGAP3, U2SURP, SYT7, HES7, PLEKHM3, CNOT2, THBS1, RAP1A, FGF11, WSCD1, EMC7, C1RL, RHOG, KCNE1, BRPF1, RNF150, ITGA9, PTRH1, FAM135B, KCNC3, B4GALT5, PHF8, XKR4, ZHX3,
ABHD17A, HEXA, NKIRAS2, SACK1F, DELE1, KLHDC7A, CDK16, HDAC5, SLC6A17, RAPGEF2, TASOR, ZNF609, POU2F1, PLEKHO1, SYNGAP1, EIF4B, PTGIR, TSPAN14, UGGT1, HNRNPA1, PHF24, TAOK2, DPP9, ADGRL3, PARP10,
PLEKHA3, KCMF1, DNAAF9, NTN1, KMT2D, MLLT6, GPAT4, ATXN7L3, CHIC1, SRGAP3, NAIF1, RARG, STRN, NLN, GJC1, KHNYN, DTX1, IGF2BP1, TMEM151A, AP2A1, SEMA4G, OTUD5, CBX7, SFT2D2, KCNE4,
RIOX2, SH3PXD2A, SPNS2, CASC3, LRRC14, MDGA1, FURIN, SNX17, NLRP6, POFUT4, AIRIM, ANKRD52, TP53, C3orf36, POLDIP2, ZNF593, DNAJB1, NOL4L, ALX4, RS1, POLR3H, ARHGAP8, KCNK5, PDF, ERF,
ATG2A, TNR, EXOC7, TNFRSF13C, MRS2, MEIS2, ZBTB39, ENSA, DMBX1, CCDC85C, WAC, CPSF2, SNTB2, MTF1, YPEL4, MEIS1, CSNK2A1, LINC01600, EFHC1, IRS4, SFXN2, NOVA2, KPNA6, SLC25A1, TGFBR1,
MYRIP, TIMM13, SLC39A14, PLPP7, MLEC, ATP1B4, FZD4, HAP1, CSMD2, TRAF4, DLST, RAB5B, RGP1, TOX4, MIDEAS, DNAJB5, HSPA6, WIZ, FBXO41, MBD6, AHSA2P, RP11-343C2.12, WSCD2, TPCN1, TCEANC2,
NEUROD2, PTPRD, ANKRD13B, AGO3, COA7, NOX5

microRNA family: miR-331-3p (seed CCCCUGG)
Members: hsa-miR-331-3p GCCCCUGGGCCUAUCCUAGAA
